Organism: Mus musculus (genes given as human orthologs)
Source: Harmonizome dataset MPO Gene-Phenotype Associations
Set type: phenotype
Association: gene-phenotype associations from phenotyping studies of knockout mice
Measurement: association by various assays depending on phenotype

Genes (21):
RC3H1 LAIR1 FOXP3 IL6ST NLRP3 CD274 CLEC4G ZAP70 GRAP2 DUSP10 PRF1 CCR6 LAT SOCS1 RIGI NFKBIA IL2RB NFATC2 HAVCR1 IL2 NDFIP1

Gene list: increased activated t cell number
greater than normal numbers of effector T cells (Mammalian Phenotype Ontology, MP_0001829)
Link: http://www.informatics.jax.org/searches/Phat.cgi?id=MP:0001829
